# nitrogen utilization

Organism: Arabidopsis thaliana
Source: Gene Ontology annotations
Aspect: biological process
Evidence codes: IEP expression pattern; IMP mutant phenotype

A series of processes that forms an integrated mechanism by which a cell or an organism detects the depletion of primary nitrogen source, usually ammonia, and then activates genes to scavenge the last traces of the primary nitrogen source and to transport and metabolize alternative nitrogen sources. The utilization process begins when the cell or organism detects nitrogen levels, includes the activation of genes whose products detect, transport or metabolize nitrogen-containing substances, and ends when nitrogen is incorporated into the cell or organism's metabolism.

Genes annotated directly (2):
- AT1G47485 (carboxy-terminally encoded peptide protein): involved in, IEP PMID:24179095
- GDH1 (glutamate dehydrogenase 1): acts upstream of or within, IMP PMID:8643469

Further genes annotated to more specific terms (6):
DiT1 DIT2.1 GLT1 GLU1 GLU2 GS2

Identifier: GO:0019740
Parent terms: is a response to nutrient levels; is a intracellular nitrogen homeostasis
Child terms with annotated genes: ammonia assimilation cycle (6)
